Organism: Saccharomyces cerevisiae S288C
Source: Alliance of Genome Resources disease annotations
Evidence codes: IEA electronic annotation

Associated genes (2):
- VPS73 (putative sugar transporter): implicated via orthology, IEA based on SLC2A1 (Hsa)
- VVS1 (Vvs1p): implicated via orthology, IEA based on SLC2A1 (Hsa)

Disease: dystonia 9
A dystonia that is characterized by paroxysmal choreoathetosis and progressive spastic paraplegia, with episodes often precipitated by alcohol, fatigue, or emotional stress, and that has material basis in autosomal dominant inheritance of heterozygous mutation in the solute carrier family 2 member 1 (SLC2A1) gene on chromosome 1p34.
Identifier: DOID:0090044
Synonyms: DYT9; episodic choreoathetosis/spasticity; kinesigenic choreoathetosis with episodic ataxia and spasticity; paroxysmal choreoathetosis with episodic ataxia; paroxysmal choreoathetosis with spasticity
Parent terms: is a autosomal dominant disease; is a glucose transporter type 1 deficiency syndrome; is a dystonia; is a Muscle Spasticity
